Organism: Homo sapiens
Source: CellMarker 2.0
Tissue: Kidney
Condition: Kidney cancer

Marker genes (8):
- VIM (vimentin): experiment (PMID 30814494)
- ZEB1 (zinc finger E-box binding homeobox 1): experiment (PMID 30814494)
- FN1 (fibronectin 1): experiment (PMID 30814494)
- ZEB2 (zinc finger E-box binding homeobox 2): experiment (PMID 30814494)
- VIMENTIN: experiment (PMID 30814494)
- ETS1 (ETS proto-oncogene 1, transcription factor): experiment (PMID 30814494)
- SNAI1 (snail family transcriptional repressor 1): experiment (PMID 30814494)
- CDH2 (cadherin 2): experiment (PMID 30814494)

Cell type: Mesenchymal cell, Kidney, Kidney cancer
Cell Ontology: CL:0008019
Papers: EMT is associated with an epigenetic signature of ECM remodeling genes. Cell death & disease 2019 (PMID 30814494)
